Disease: pheochromocytoma/paraganglioma syndrome 1
Species: Saccharomyces cerevisiae S288C
Database: Alliance of Genome Resources disease annotations
Description: A paraganglioma characterized by the development of neuroendocrine tumors, usually in adulthood that has material_basis_in heterozygous mutation in the SDHD gene.
Identifier: DOID:0061216
Synonyms: familial paragangliomas, 1; Paragangliomas 1; Paragangliomas, Familial Nonchromaffin, 1; PGL1; PPGL1
Parent terms: is a Hereditary Paraganglioma-Pheochromocytoma Syndromes
Evidence codes: IEA electronic annotation

Associated genes (3):
- TIM18 (Tim18p): implicated via orthology, IEA based on SDHD (Hsa)
- SHH4 (protein SHH4): implicated via orthology, IEA based on SDHD (Hsa)
- SDH4 (succinate dehydrogenase membrane anchor subunit SDH4): implicated via orthology, IEA based on SDHD (Hsa)
